GO term: tRNA cytidine N4-acetyltransferase activity
Species: Aspergillus nidulans FGSC A4
Database: Gene Ontology annotations
Description: Catalysis of the reaction: a cytidine in tRNA + acetyl-CoA + ATP + H2O = ADP + an N4-acetylcytidine in tRNA + CoA + H+ + phosphate.
Identifier: GO:0051392
Synonyms: tRNA N4-acetyltransferase activity
Parent terms: is a N-acetyltransferase activity; is a catalytic activity, acting on a tRNA
Aspect: molecular function
Evidence codes: IBA biological aspect of ancestor; IEA electronic annotation

Genes annotated directly (1):
- ANIA_00247 (ribosome biosynthesis protein KRE33): enables, IBA; IEA
